Phenotype: abnormal pluripotent precursor cell morphology
Species: Mus musculus
Database: Mouse Genome Informatics, Mammalian Phenotype annotations of single-gene genotypes
Description: any structural anomaly of the cells that give rise to most types of cells necessary for fetal development
Identifier: MP:0002399
Parent terms: is a abnormal embryonic tissue morphology
Child terms with annotated genes: abnormal multipotent stem cell morphology (32)

Genes whose perturbation gives this phenotype (9):
- Arid1a (AT-rich interaction domain 1A): Arid1a<tm1.2Zhwa>/Arid1a<tm1.2Zhwa> PMID:18448678
- Cstf2 (cleavage stimulation factor, 3' pre-RNA subunit 2): Cstf2<Gt(IST10905E6)Tigm>/Y PMID:25460602
- Ddx18 (DEAD box helicase 18): Ddx18<em1.1Shx>/Ddx18<em1.1Shx> PMID:31914400
- Hsd17b12 (hydroxysteroid (17-beta) dehydrogenase 12): Hsd17b12<Gt(A030E06)Wrst>/Hsd17b12<Gt(A030E06)Wrst> PMID:20130115
- Mga (MAX gene associated): Mga<Gt(E153E01)Wrst>/Mga<Gt(E153E01)Wrst> PMID:25516968
- Pcgf6 (polycomb group ring finger 6): Pcgf6<tm1.2Hko>/Pcgf6<tm1.2Hko> PMID:28304275
- Pknox1 (Pbx/knotted 1 homeobox): Pknox1<tm1Fbla>/Pknox1<tm1Fbla> PMID:20826531
- Pot1b (protection of telomeres 1B): Pot1b<TgTn(sb-cHS4,Tyr)2325D-8c1aOve>/Pot1b<TgTn(sb-cHS4,Tyr)2325D-8c1aOve>
- Znhit2 (zinc finger, HIT domain containing 2): Znhit2<em1(IMPC)J>/Znhit2<em1(IMPC)J> PMID:39194072

Further genes annotated to more specific terms (32):
Cited2, Edn3, Efnb2, Ets1, Fgfr1, Foxc2, Fscn1, Gbx2, Gli3, Hhat, Kdr, Kifbp, Kit, Kitl, Ltbp1, Med23, Mrtfb, Nedd4, Nf1, pal, Pax9, Pdgfra, Phox2b, Ptk7, Ret,
Rps7, Rtel1, Six1, Sox10, Tcof1, Zeb2, Zic2
